PACAP type I receptor (PAC1R)
Therapeutic Target Database, clinical trial target

Gene: ADCYAP1R1
Synonyms: Pituitary adenylate cyclase-activating polypeptide type I receptor; PACAP-R1; PACAP-R-1
Function: This is a receptor for PACAP-27 and PACAP-38. The activity of this receptor is mediated by G proteins which activate adenylyl cyclase. May regulate the release of adrenocorticotropin, luteinizing hormone, growth hormone, prolactin, epinephrine, and catecholamine. May play a role in spermatogenesis and sperm motility. Causes smooth muscle relaxation and secretion in the gastrointestinal tract.

Drugs by highest clinical status
Phase 2: AMG 301 (inhibitor)
Investigative: PACAP-27 (agonist)
